Gene list: Echovirus E3 2C
Species: Homo sapiens
Database: Enrichr library Virus-Host PPI P-HIPSTer 2020
Set type: human proteins that interact, or are predicted to interact, with a virus or viral protein
Resource: http://phipster.org/

Genes (27):
- ATM (ATM serine/threonine kinase)
- BRCA1 (BRCA1 DNA repair associated)
- CD55 (CD55 molecule (Cromer blood group))
- CLPB (ClpB family mitochondrial disaggregase)
- CXADR (CXADR cell adhesion molecule)
- DYNC1H1 (dynein cytoplasmic 1 heavy chain 1)
- FN1 (fibronectin 1)
- GRB2 (growth factor receptor bound protein 2)
- MCM7 (minichromosome maintenance complex component 7)
- PSMC1 (proteasome 26S subunit, ATPase 1)
- SFN (stratifin)
- SRC (SRC proto-oncogene, non-receptor tyrosine kinase)
- STAT1 (signal transducer and activator of transcription 1)
- STAT3 (signal transducer and activator of transcription 3)
- TAP2 (transporter 2, ATP binding cassette subfamily B member)
- TERF1 (telomeric repeat binding factor 1)
- TERF2 (telomeric repeat binding factor 2)
- TK1 (thymidine kinase 1)
- UBC (ubiquitin C)
- UBD (ubiquitin like modifier D)
- VCP (valosin containing protein)
- YWHAB (tyrosine 3-monooxygenase/tryptophan 5-monooxygenase activation protein beta)
- YWHAE (tyrosine 3-monooxygenase/tryptophan 5-monooxygenase activation protein epsilon)
- YWHAG (tyrosine 3-monooxygenase/tryptophan 5-monooxygenase activation protein gamma)
- YWHAH (tyrosine 3-monooxygenase/tryptophan 5-monooxygenase activation protein eta)
- YWHAQ (tyrosine 3-monooxygenase/tryptophan 5-monooxygenase activation protein theta)
- YWHAZ (tyrosine 3-monooxygenase/tryptophan 5-monooxygenase activation protein zeta)
